Organism: Homo sapiens
Source: miEAA, miRPathDB GO Biological process mature

microRNAs (2):
- hsa-miR-23a-3p
- hsa-miR-23b-3p

microRNA set: negative regulation of nucleotide-binding oligomerization domain containing 2 signaling pathway
